Organism: Homo sapiens
Source: Gene Ontology annotations
Aspect: biological process
Evidence codes: IDA direct assay; IMP mutant phenotype

Genes annotated directly (4):
- EGFR (epidermal growth factor receptor): involved in, IMP PMID:12435727
- EPHA7 (EPH receptor A7): involved in, IDA PMID:17726105
- ITGB2 (integrin subunit beta 2): involved in, IDA PMID:12885943
- PDCL3 (phosducin like 3): acts upstream of or within, IMP PMID:23792958

Further genes annotated to more specific terms (75):
IL31RA, SFRP2, IL13, VPS25, JAK2, IL6, ANGPT1, KIT, LIF, FGFR3, CADM4, IL10RB, IFNG, IL7R, TNFRSF18, PIBF1, HES1, PARP9, CSF1R, UNC119, IL18, IL13RA1, BANK1, GPRC5A, FGF7,
SOCS4, ZFYVE28, CNOT7, IL15, LILRA5, PTPN2, PTK6, IFNL1, IL10, IL4, CSPG4, IL10RA, CTF1, CD80, OSM, CNTF, IL7, IL11, IL12A, ABI1, TSG101, IL4R, CASS4, LACRT, TNFSF18,
IL2RG, FLT3, IL20, RAP2B, SAMSN1, ERBB4, SFRP1, ERRFI1, RAP2C, PARP14, ARL2BP, TNK2, CHMP6, IL21, SOCS5, SNX6, VEGFB, DOK7, NEDD9, FGF10, ANGPT4, DMTN, NRG1, SRCIN1, ZGPAT

GO term: regulation of peptidyl-tyrosine phosphorylation
Any process that modulates the frequency, rate or extent of the phosphorylation of peptidyl-tyrosine.
Identifier: GO:0050730
Parent terms: is a regulation of protein phosphorylation
Regulates: regulates peptidyl-tyrosine phosphorylation
Child terms with annotated genes: regulation of tyrosine phosphorylation of STAT protein (35); positive regulation of peptidyl-tyrosine phosphorylation (53); negative regulation of peptidyl-tyrosine phosphorylation (23); regulation of protein tyrosine kinase activity (21); regulation of peptidyl-tyrosine autophosphorylation (1)
